HES3 (Homo sapiens): relations recorded in curated interaction databases

HES3 interacts with HCCS (BioGRID) [PMID 33961781]; NRN1 (BioGRID) [PMID 33961781]; SRC (BioGRID) [PMID 33961781].